Disease: Edema
Species: Rattus norvegicus
Database: Rat Genome Database disease ontology annotations
Description: Abnormal fluid accumulation in TISSUES or body cavities. Most cases of edema are present under the SKIN in SUBCUTANEOUS TISSUE.
Identifier: DOID:9000197
Synonyms: Anasarca; Dropsy; Hydrops
Parent terms: is a Signs and Symptoms
Child terms with annotated genes: brain edema (45); Cardiac Edema (3); Hydrops Fetalis (78)
Evidence codes: IDA direct assay; IEP expression pattern; IMP mutant phenotype; ISO sequence orthology

Genes annotated directly (57):
- Apoa1 (apolipoprotein A1): ISO from CTD PMID:20972769
- Oxt (oxytocin/neurophysin I prepropeptide): ISO from CTD PMID:5067144
- Mettl14 (methyltransferase 14, N6-adenosine-methyltransferase non-catalytic subunit): ISO from CTD PMID:34648132
- Casp8 (caspase 8): ISO from CTD PMID:19874808
- Pthlh (parathyroid hormone-like hormone): ISO from CTD PMID:25035110
- Ins2 (insulin 2): ISO from CTD PMID:15628829
- Adamts3 (ADAM metallopeptidase with thrombospondin type 1, motif 3): ISO from ClinVar PMID:30450763
- Nek9 (NIMA-related kinase 9): ISO from ClinVar PMID:25741868
- Dock8 (dedicator of cytokinesis 8): ISO from ClinVar PMID:25741868
- Jak3 (Janus kinase 3): treatment, ISO PMID:25762693
- Chat (choline O-acetyltransferase): ISO from ClinVar PMID:25741868
- Asip (agouti signaling protein): ISO from CTD PMID:32937126
- Bdkrb1 (bradykinin receptor B1): severity, IMP PMID:12411434
- Amn (amnion associated transmembrane protein): ISO from CTD PMID:17698245
- Il6 (interleukin 6): ISO PMID:19118698; ISO from CTD PMID:19874808
- Ahr (aryl hydrocarbon receptor): ISO from CTD PMID:36093370
- Sos1 (SOS Ras/Rac guanine nucleotide exchange factor 1): ISO from ClinVar PMID:25741868
- Ptger3 (prostaglandin E receptor 3): treatment, IMP PMID:8138964
- Calca (calcitonin-related polypeptide alpha): ISO from CTD PMID:7508328
- Ptgs2 (prostaglandin-endoperoxide synthase 2): ISO from CTD PMID:11820457
- Cat (catalase): ISO from CTD PMID:19874808
- Prelp (proline and arginine rich end leucine rich repeat protein): ISO from ClinVar PMID:25741868
- Vip (vasoactive intestinal peptide): ISO from CTD PMID:7508328
- Kng1 (kininogen 1): ISO from CTD PMID:9719496
- Il1rl1 (interleukin 1 receptor-like 1): ISO from CTD PMID:40097042
- Casp3 (caspase 3): ISO from CTD PMID:19874808
- Ryr1 (ryanodine receptor 1): ISO from ClinVar PMID:20839240
- Gsr (glutathione-disulfide reductase): ISO from CTD PMID:19874808
- Map2k6 (mitogen-activated protein kinase kinase 6): ISO from CTD PMID:21544193
- Ptpn11 (protein tyrosine phosphatase, non-receptor type 11): ISO from ClinVar PMID:11992261
- Serping1 (serpin family G member 1): ISO from ClinVar PMID:25741868
- Nos2 (nitric oxide synthase 2): IEP PMID:22019508
- Pomc (proopiomelanocortin): ISO from CTD PMID:1459535
- Foxp3 (forkhead box P3): ISO from ClinVar PMID:28492532
- Stat6 (signal transducer and activator of transcription 6): ISO from CTD PMID:15306842
- Gdf3 (growth differentiation factor 3): ISO from CTD PMID:22613031
- Pkd1 (polycystin 1, transient receptor potential channel interacting): ISO from ClinVar PMID:25741868
- Il1b (interleukin 1 beta): treatment, ISO PMID:2611121
- Slc29a3 (solute carrier family 29 member 3): ISO from ClinVar PMID:18940313
- Tnf (tumor necrosis factor): ISO from CTD PMID:19874808
- Slc9a3 (solute carrier family 9 member A3): ISO from CTD PMID:20553904
- Kmt2a (lysine methyltransferase 2A): ISO from ClinVar PMID:25741868
- Casp9 (caspase 9): ISO from CTD PMID:19874808
- Nr3c1 (nuclear receptor subfamily 3, group C, member 1): IDA PMID:19396522
- Slc9a1 (solute carrier family 9 member A1): ISO from CTD PMID:20553904
- Col2a1 (collagen type II alpha 1 chain): ISO from CTD PMID:25194622
- Lpcat2 (lysophosphatidylcholine acyltransferase 2): treatment, ISO PMID:23817078
- Sec23b (SEC23 B, COPII component): ISO from ClinVar PMID:19561605
- Il11 (interleukin 11): ISO from CTD PMID:17980069
- Elane (elastase, neutrophil expressed): treatment, IMP PMID:20860667
- Il4 (interleukin 4): treatment, ISO PMID:23972727
- Spx (spexin hormone): ISO from CTD PMID:40320895
- Gatm (glycine amidinotransferase): ISO from ClinVar PMID:25741868
- Il18 (interleukin 18): IMP PMID:19497959
- Tac1 (tachykinin, precursor 1): ISO from CTD PMID:7508328
- Slc9a2 (solute carrier family 9 member A2): ISO from CTD PMID:20553904
- Kng2 (kininogen 2): treatment, IEP PMID:20860667

Genes annotated directly: ISO from ClinVar (9):
- Col1a1 (collagen type I alpha 1 chain)
- Dnah11 (dynein, axonemal, heavy chain 11)
- Gab1 (GRB2-associated binding protein 1)
- Myrf (myelin regulatory factor)
- Nfasc (neurofascin)
- Slc34a3 (solute carrier family 34 member 3)
- Slc6a9 (solute carrier family 6 member 9)
- Wdr35 (WD repeat domain 35)
- Wdr45 (WD repeat domain 45)

Further genes annotated to more specific terms (114):
- Cp (ceruloplasmin)
- Znhit3 (zinc finger, HIT-type containing 3)
- Myl9 (myosin light chain 9)
- F2 (coagulation factor II, thrombin)
- Gys2 (glycogen synthase 2)
- Cbl (Cbl proto-oncogene)
- Kif1a (kinesin family member 1A)
- Svopl (SVOP like)
- Naxe (NAD(P)HX epimerase)
- Mybphl (myosin binding protein H-like)
- Ephb4 (EPH receptor B4)
- Mdfic (MyoD family inhibitor domain containing)
- Map3k7 (mitogen activated protein kinase kinase kinase 7)
- Rapsn (receptor-associated protein of the synapse)
- Shoc2 (SHOC2 leucine-rich repeat scaffold protein)
- Mylk (myosin light chain kinase)
- Sod2 (superoxide dismutase 2)
- Fen1 (flap structure-specific endonuclease 1)
- Vegfa (vascular endothelial growth factor A)
- Sufu (SUFU negative regulator of hedgehog signaling)
- Neu1 (neuraminidase 1)
- Ubiad1 (UbiA prenyltransferase domain containing 1)
- Serpinf1 (serpin family F member 1)
- Alb (albumin)
- Trio (trio Rho guanine nucleotide exchange factor)
- Prpf19 (pre-mRNA processing factor 19)
- Avpr1a (arginine vasopressin receptor 1A)
- Slc17a5 (solute carrier family 17 member 5)
- C5 (complement C5)
- Ehbp1l1 (EH domain binding protein 1-like 1)
- Cdc42 (cell division cycle 42)
- Arsl (arylsulfatase L)
- Arid1b (AT-rich interaction domain 1B)
- Tlr3 (toll-like receptor 3)
- Rit1 (Ras-like without CAAX 1)
- Lbr (lamin B receptor)
- Rock2 (Rho-associated coiled-coil containing protein kinase 2)
- Dhcr24 (24-dehydrocholesterol reductase)
- Calcrl (calcitonin receptor like receptor)
- Flt4 (Fms related receptor tyrosine kinase 4)
- Igf1 (insulin-like growth factor 1)
- Mocs2 (molybdenum cofactor synthesis 2)
- Aqp3 (aquaporin 3 (Gill blood group))
- Cln5 (CLN5 lysosomal BMP synthase)
- Hras (HRas proto-oncogene, GTPase)
- Serpine2 (serpin family E member 2)
- Serpina11 (serpin family A member 11)
- Scn3b (sodium voltage-gated channel beta subunit 3)
- Crh (corticotropin releasing hormone)
- Mgat2 (alpha-1,6-mannosyl-glycoprotein 2-beta-N-acetylglucosaminyltransferase)
- Gldn (gliomedin)
- Flvcr1 (FLVCR choline and heme transporter 1)
- Ubn1 (ubinuclein 1)
- Aqp1 (aquaporin 1)
- Mocs3 (molybdenum cofactor synthesis 3)
- Hbb-b1 (hemoglobin, beta adult major chain)
- Ascc1 (activating signal cointegrator 1 complex subunit 1)
- Galnt14 (polypeptide N-acetylgalactosaminyltransferase 14)
- Cdh8 (cadherin 8)
- Sftpa1 (surfactant protein A1)
- Slc26a3 (solute carrier family 26 member 3)
- Myo18a (myosin XVIIIa)
- Tk2 (thymidine kinase 2)
- Hmox1 (heme oxygenase 1)
- Aqp4 (aquaporin 4)
- Pafah1b1 (platelet-activating factor acetylhydrolase 1b, regulatory subunit 1)
- Ccbe1 (collagen and calcium binding EGF domains 1)
- Thsd1 (thrombospondin type 1 domain containing 1)
- Lztr1 (leucine zipper like post translational regulator 1)
- Prkar1a (protein kinase cAMP-dependent type I regulatory subunit alpha)
- Otc (ornithine transcarbamylase)
- Acta1 (actin, alpha 1, skeletal muscle)
- Nkx2-5 (NK2 homeobox 5)
- Cacna1b (calcium voltage-gated channel subunit alpha1 B)
- Neb (nebulin)
- Foxc2 (forkhead box C2)
- Cftr (CF transmembrane conductance regulator)
- Galt (galactose-1-phosphate uridylyltransferase)
- S100b (S100 calcium binding protein B)
- Gusb (glucuronidase, beta)
- Hba-a2 (hemoglobin alpha, adult chain 2)
- Dnah14 (dynein axonemal heavy chain 14)
- Piezo1 (piezo-type mechanosensitive ion channel component 1)
- Plau (plasminogen activator, urokinase)
- Notch2 (notch receptor 2)
- Slc12a1 (solute carrier family 12 member 1)
- Arid1a (AT-rich interaction domain 1A)
- Naxd (NAD(P)HX dehydratase)
- Cdan1 (codanin 1)
- Smarcb1 (SWI/SNF related BAF chromatin remodeling complex subunit B1)
- Mmp9 (matrix metallopeptidase 9)
- Chrna1 (cholinergic receptor nicotinic alpha 1 subunit)
- Nsd1 (nuclear receptor binding SET domain protein 1)
- Fzd6 (frizzled class receptor 6)
- Gfap (glial fibrillary acidic protein)
- Cxcl2 (C-X-C motif chemokine ligand 2)
- Ryr3 (ryanodine receptor 3)
- Plat (plasminogen activator, tissue type)
- Kif19 (kinesin family member 19)
- F2r (coagulation factor II (thrombin) receptor)
- Ctsa (cathepsin A)
- Ntn1 (netrin 1)
- Vps13d (vacuolar protein sorting 13 homolog D)
- Kcnn4 (potassium calcium-activated channel subfamily N member 4)
- Dmd (dystrophin)
- Gba1 (glucosylceramidase beta 1)
- Wdr44 (WD repeat domain 44)
- Abcc8 (ATP binding cassette subfamily C member 8)
- Lars2 (leucyl-tRNA synthetase 2, mitochondrial)
- Tjp1 (tight junction protein 1)
- Aars2 (alanyl-tRNA synthetase 2, mitochondrial)
- Icam1 (intercellular adhesion molecule 1)
- Ift122 (intraflagellar transport 122)
- Myom1 (myomesin 1)
